Lymphoid leukemia
Homo sapiens, Enrichr library Jensen DISEASES

Set type: genes associated with a disease
Resource: http://diseases.jensenlab.org/

Genes (152):
ABCA4 ABL1 ACOXL ADGRL2 ADGRL3 APC ARID1A ARID5B ATM B2M BAK1 BCL2 BCL6 BRAF BRMS1L BTG1 CARD11 CCND1 CCND3 CD36 CD79B CDC50A CDH10 CDKN2A CEBPE
CELSR2 CENPF CEP112 CFAP251 CFHR2 CPEB1 CREBBP CRLF2 CSMD3 CTNNB1 CYLC2 DDC DISC1 DKK1 DMD DMXL1 DNMT3A DSCAML1 DSG2 DSP DTX1 DYNC1H1 EGFR EP300 EZH2
FARP2 FAT4 FBXW7 FGFR3 FKRP FLT3 FRMPD1 GCN1 GCSAML GNA13 H1-2 H1-4 HLA-DQA1 HLA-DRB1 HMCN1 ID3 IDH1 IDH2 IKZF1 INTS10 IRF4 IRF8 JAK1 JAK2 JAK3
KCNE4 KCNMB2 KIT KMT2C KMT2D KRAS LRP1 LRP1B MAGI2 MAP1LC3B2 MED12 MEF2B METTL4 MMADHC MTAP MUC16 MUC2 MUC4 MYC MYD88 MYOM2 MYRIP NF1 NOTCH1 NOTCH2
NPFFR1 NRAS OR8U3 PARD3 PAX5 PCLO PDE4B PDZRN3 PHF6 PIM1 POT1 PPARGC1A PPP2R5E PPP4R4 PRKD2 PTEN PTPN11 PTPN14 PTPRJ PYGL RELN RIT2 RPLP1 RYR1 RYR2
SF3B1 SGK1 SI SKA1 SLCO3A1 SMARCA4 SP140 SPTBN1 ST6GALNAC3 STAT3 SYNE1 TBXAS1 TET2 TIGAR TLN2 TNFAIP3 TNFRSF14 TP53 TP63 TSHZ2 TTN TYK2 UNC5D USH2A XPO1
ZNF230 ZNF91
